Organism: Danio rerio
Source: Alliance of Genome Resources disease annotations
Evidence codes: IEA electronic annotation

Associated genes (1):
- kiz (kizuna centrosomal protein): implicated via orthology, IEA based on KIZ (Hsa)

Disease: retinitis pigmentosa 69
A retinitis pigmentosa that has material basis in mutation in the KIZ gene on chromosome 20p11.
Identifier: DOID:0110410
Synonyms: KIZ-related condition; KIZ-RELATED DISORDERS; KIZ-RELATED RETINOPATHY; RP69
Parent terms: is a autosomal recessive disease; is a retinitis pigmentosa
